# Kidney-L2-Ascending Vasa Recta Endothelial

Organism: Homo sapiens
Source: Enrichr library Azimuth 2023
Set type: marker genes of a cell type
Resource: https://azimuth.hubmapconsortium.org/

Genes (9):
- ADGRL4 (adhesion G protein-coupled receptor L4)
- CEACAM1 (CEA cell adhesion molecule 1)
- GPM6A (glycoprotein M6A)
- LIMS2 (LIM zinc finger domain containing 2)
- LINC02147 (long independently transcribed non-coding RNA 2147)
- PLAT (plasminogen activator, tissue type)
- PLVAP (plasmalemma vesicle associated protein)
- TEK (TEK receptor tyrosine kinase)
- TLL1 (tolloid like 1)
